benzethonium chloride
Homo sapiens, DSigDB

Evidence: PubChem bioassay activity

Targets (31):
- ABCB1 (ATP binding cassette subfamily B member 1)
- APAF1 (apoptotic peptidase activating factor 1): IC50_Mean 23.5 uM
- AR (androgen receptor): Potency 6.1068 uM; AR Potency (uM) 9.31429 uM; Potency 18.8336 uM
- ATXN2 (ataxin 2): Potency 35.4813 uM
- CASP3 (caspase 3): IC50_Mean 46.7 uM
- CASP9 (caspase 9): IC50_Mean 46.7 uM
- CFTR (CF transmembrane conductance regulator)
- CYP19A1 (cytochrome P450 family 19 subfamily A member 1): Potency 12.1847 uM; Potency 23.7101 uM
- DRD1 (dopamine receptor D1)
- ESR1 (estrogen receptor 1): Potency 26.6032 uM; ER Potency (uM) 29.8493 uM; Potency 44.6684 uM
- HDAC3 (histone deacetylase 3)
- HTT (huntingtin): Potency 28.1838 uM
- IDH1 (isocitrate dehydrogenase (NADP(+)) 1): Potency 5.8048 uM
- KCNH2 (potassium voltage-gated channel subfamily H member 2): Potency 2.5119 uM
- MC4R (melanocortin 4 receptor)
- MDM2 (MDM2 proto-oncogene)
- MDM4 (MDM4 regulator of p53)
- MITF (melanocyte inducing transcription factor)
- MLLT3 (MLLT3 super elongation complex subunit)
- NFE2L2 (NFE2 like bZIP transcription factor 2): Ratio Potency (uM) 2.66011 uM; Ratio Potency (uM) 3.70809 uM; Potency 20.5962 uM
- NFKB1 (nuclear factor kappa B subunit 1): Potency 39.8107 uM
- PAX8 (paired box 8)
- PLA2G7 (phospholipase A2 group VII)
- PPP1CA (protein phosphatase 1 catalytic subunit alpha)
- RAD52 (RAD52 DNA repair protein): AC50_uM 31.33 uM
- RXRA (retinoid X receptor alpha): Potency 22.3872 uM
- TAAR1 (trace amine associated receptor 1)
- TDP1 (tyrosyl-DNA phosphodiesterase 1): Potency 1.6789 uM; Potency 2.3715 uM; Potency 2.9093 uM; Potency 3.2643 uM
- TP53 (tumor protein p53): Potency 12.5893 uM
- UBE2N (ubiquitin conjugating enzyme E2 N)
- USP1 (ubiquitin specific peptidase 1): Potency 56.2341 uM
